Abnormal Plasma Membrane Morphology MP:0003950
Mus musculus, Enrichr library MGI Mammalian Phenotype Level 4 2024

Set type: genes associated with a phenotype
Resource: http://www.informatics.jax.org/

Genes (10):
Apoe, Cavin2, Cdk5rap2, Dmd, Glrx, Mpp4, Piga, Pik3c2a, Tjp2, Ugcg
